microRNA set: AADN04001907.1 6595 20043
Species: Gallus gallus
Database: miEAA, miRBase Cluster precursor

microRNAs (1):
- gga-mir-7470
